Transcription factor: ESRRB (estrogen related receptor beta)
Species: Homo sapiens
Database: ChEA3 tissue library, skin
Content: genes co-expressed with the factor in samples of this tissue

Co-expressed genes (300):
AC020983.5, FTLP5, SNAPC5, RPL34P1, RPL34P34, FTLP2, RNF7, SUN3, RPL3P3, RPL5P8, NDUFV2P1, RP11-134K1.2, RP11-85G20.2, PBOV1, RP11-192C21.1, GAPDHP69, GAPDHP65, RP11-477G18.1, PSMB6, MTND4LP5, AC068044.1, RPL9P18, ADAM1B, AC097713.5, RP11-535E8.2,
LSM12, FKBP1C, GAPDHP58, SCN11A, RP11-169K16.8, EEF1A1P8, RPL36AP15, AC005363.9, RPL5P9, EEF1A1P28, PCBD1, LRTM1, RP11-296P7.4, LILRA2, CTTN, RP11-400K9.1, MRPL42P6, AC007387.2, RP11-288E14.2, RPS16P9, RP11-471B18.1, SYNPO2L, SDR16C6P, CHURC1-FNTB, ACTG1P11,
ACTG1P2, RPL34P23, SUGT1P3, CMBL, FTLP3, UQCC3, EEF1A1P26, RPL4P2, RP11-244F12.1, RPL10P15, LYL1, SEC22B, RPL5P10, RP11-106M7.4, EID2B, CHCHD5, RPSAP47, RP11-175B9.3, CTC-543D15.1, AC018738.2, BEX3, RP11-10D7.5, RPSAP53, EEF1GP1, TMSB4XP4,
HSP90AB2P, RP11-439L8.2, MED15P9, RPS2P28, RPL35AP33, RP11-9D8.1, RPSAP39, RP11-467I20.3, ACOXL, AC009517.2, MLLT3, ORMDL1, RPS6P20, AC009963.6, RP11-687F6.4, RP11-69L16.5, RAET1K, RPS4XP7, EEF1A1P14, RP11-809N15.3, DNAJC12, PMS2P6, ANXA2P3, GAPDHP64, AC007563.4,
C1orf167, RPL5P1, NDUFB8, RP11-553P9.1, RP11-64K7.1, VPS33B, RP11-20O24.4, EEF1A1P2, GAPDHP70, RPL5P29, PSG10P, CAGE1, RAP2B, SAR1A, ZNF385C, RP11-122G18.7, RP11-36C20.1, CHP1, AP000662.9, RPL21P7, TMEM17, CIAO2A, AC006386.1, AC012005.1, SENP8,
MORN2, FGD5P1, RP11-339A7.1, RP11-313P13.4, RPL3P9, RP11-229P13.2, RP11-778D9.4, GAPDHP38, RPL7P47, CAPZA1, RP11-1099M24.7, EEF1A1P30, HSPA8P1, EEF1A1P22, TMEM239, RP11-362F19.2, RP11-745O10.4, AP000361.2, RP11-20O24.1, LGSN, RP11-597G23.1, CDHR4, Z97634.3, RPL21P18, RPL3P8,
PIP4K2A, AC006445.7, MTCO1P53, GAPDHP72, ZNF486, CYP3A43, RP11-118H4.1, PARK7, GAPDHP76, RP11-490K7.1, MINAR2, CTD-2542C24.2, RP11-546B8.5, RPL7P8, RP11-267J23.1, RP11-566K19.12, RPL3P5, RP11-390M11.1, HSP90AA6P, RPL10P3, CTD-2063L20.1, ANXA2P2, RPL15P20, PRDX1P1, PHKG1,
SPCS2P4, AC005077.7, ANXA2P1, AC091633.2, BCL2L15, GAPDHP1, IAH1, ARHGDIG, MTND4P35, PTEN, RP5-988G15.1, BICC1, RP11-428G5.7, RP11-234B24.6, ACTBP7, VENTX, SLC25A5P1, EEF1A1P25, GAPDHP21, TMEM169, EEF1A1P36, NDUFV2, EEF1A1P9, CIMIP2A, FTLP15,
MTCO1P24, RPL3P1, RPL21P129, RPS3P6, NPM1P5, ZFR2, RPS27P14, RP11-175P19.2, RPL21P17, AC110926.4, MTCYBP22, EIF5AP2, HPF1, FBXO27, TCEAL9, EXOC3L2, EEF1A1P42, GJD4, RP11-114H7.1, COX7A1, RP11-221H10.2, EEF1A1P38, RP11-407P2.1, CHRM2, DNAJC3,
CTD-2290C23.2, RP1-228H13.1, SMPD4P1, SARNP, IFITM2, TMIGD2, PSME2P2, MRPS36P1, BSND, NPM1P34, IFT43, EEF1A1P34, RP11-12M9.4, RP11-83M16.1, CLLU1, ZNF969P, ACTG1P21, FAIM, POLN, SERPINB6, RP11-163G10.2, AANAT, GTF2IP7, MIX23P5, GPAA1P2,
TMEM263, KCNA7, RPL12P28, ZDHHC8BP, TXLNA, RBMS3, CTD-2550O8.7, PMS2P10, MYT1L, LRRC42, SNX5P1, AC104634.3, GAPDHP74, CTD-2192J16.15, RP11-49K24.6, RPS3AP49, SLC24A2, HOXC11, XRCC6P1, RP11-64K12.1, RP5-1009N12.1, SLC25A41, RP11-193H5.8, SHH, ANGPT4,
RAD51D, CDC42P3, CTC-260F20.3, XKR5, ARID5B, RPL7P6, AP000436.4, RPS18P13, RP5-878I13.1, NUDT5, IDH1, EIF1B, RP11-480I12.9, DPYSL2, RP11-466F5.6, EEF1A1P19, POLR2I, PRXL2C, TERB1, BTF3P8, NSRP1P1, PPP1CB, CFAP97D1, RP3-393E18.1, RPS23P2
